Organism: Homo sapiens
Source: Harmonizome dataset COSMIC Cell Line Gene CNV Profiles
Set type: cell line
Association: gene-cell line associations by copy number variation of gene across cell lines
Measurement: copy number variation by microarray

High copy number (1041):
SKINT1L, DMRTA2, COPS8, FLJ43879, SPATA6, AGBL4, IFT54, TWIST2, MPP4, CDK15, PRLH, MIR4441, MIR4440, ALS2, RAB17, SLC5A9, ELAVL4, MLPH, COL6A3, ASB1, BEND5, UNC50, INPP4A, SETBP1, COX5B,
SHISAL2A, CD27, IFFO1, SIGLEC15, SCNN1A, TAPBPL, SNRNP200, ZYG11B, ZYG11A, FAHD2B, EPG5, TUT4, VWA3B, TMEM131, CD27-AS1, IER3IP1, LYG1, LYG2, C2orf15, SLC14A2, SLC14A1, NOP2, ATP5F1A, CCDC59, ACTR1B,
ANKRD36, ANKRD39, LPAR5, REV1, NCAPH, PIAS2, PSTPIP2, PODN, LTBR, MIR4319, TXNDC12, ARID5A, KANSL3, ITPRIPL1, ECHDC2, BTF3L4, MIR3127, ZAP70, CHD4, NRDC, METTL25, GAPDH, LIPT1, HDHD2, ELOA2,
HAUS1, MITD1, COA5, VAMP1, EIF5B, OSBPL9, SKOR2, KATNAL2, ARK2C, MRPL51, CRACDL, LMAN2L, TSGA10, MIR761, TXNDC9, SCARNA11, SCARNA10, ANKRD23, LOC100506123, ZFYVE9, ARK2N, ELOA3DP, PLEKHG6, FER1L5, ELOA3P,
ABTB3, TNFRSF1A, FAM178B, TBX3, ORC1, MRPL30, KTI12, NCAPD2, CNGA3, PRPF38A, SCP2, RAB3B, NEURL3, SEMA4C, MGAT4A, CNNM3, CNNM4, CC2D1B, GPX7, ANKRD36B, LRRC23, ZBTB7C, ZNF384, TPI1, CDCA3,
ENO2, COPS7A, SMAD2, CALCRL, PIANP, RPL13P5, LAG3, GNB3, ACRBP, ZNF804A, LOC100507377, MLF2, DSTNP2, GPR162, P3H3, CD4, CD9, PTMS, SPSB2, TFPI, ING4, ANO2, USP5, ITGA4, LPCAT3,
ACSS3, KCNA5, VWF, FSHR, NTF3, LIN7A, C1RL-AS1, MIR4699, DNAJC10, CERKL, MYF5, MYF6, H1-7, MIR617, FRZB, LALBA, ITPRID2, C1RL, PTPN6, NCKAP1, OTOGL, ZNF641, NEUROD1, DNAJA1P5, RBP5,
MIR200C, TMEM200C, C1S, C1R, ATN1, OLFM3, MIR618, PHB2, DUSP19, PPP1R1C, RAB12, SCARNA12, MIR141, PTPRQ, PDE1A, C12orf57, EMG1, NUP35, MIR3976, RALBP1, KCNA1, CLEC1A, CLEC4A, CLEC9A, LINC00526,
FOXM1, TWSG1, NRIP2, SNORA2C, ANP32D, EMP1, SLC6A13, SLC6A12, FOXJ2, KCNA6, LOC574538, OLR1, MIR613, LOC283440, CLEC7A, LOC100507424, VAPA, FAM234B, ACSM4, KLRC4-KLRK1, KLRA1P, IQSEC3, HTR7P1, TMEM52B, CACNA1C-AS1,
MAGOHB, PPP4R1, KANSL2, OR8S1, NECAP1, NDUFV2, GSG1, ANKRD12, POU5F1P3, KLRD1, LINC01559, CD163L1, CD163, TXNDC2, KLRK1, CLEC12B, KLRC1, KLRC3, KLRC2, KLRC4, FSIP2, SNORA2A, OR10AD1, PEX5, ZSWIM2,
ITFG2, STYK1, CCNT1, LYLDT1, GABARAPL1, CLSTN3, RHNO1, RAB31, FKBP4, C3AR1, LINC00937, YBX3, RPAP2, LOC100192426, PRH2, PRH1, TEAD4, NANOGP1, NANOG, LOC100506314, PFKM, CLEC4D, CLEC4C, NPBWR1, MIR553,
TAS2R50, NANOGNB, BRDT, PALMD, ENDOU, H2AJ, YAF2, TULP3, ABCD3, DGAT2, LRRC39, LRRC30, GLMN, LOC283214, SASS6, ALKAL1, GPRC5D, MIR548D1, GALNT8, TAS2R14, TAS2R10, TAS2R13, FRRS1, H4C16, C1orf146,
NDUFA9, RNPC3, GFI1, TAS2R8, EPHX4, MIR548AA1, EMSY, ACTG1P4, AKAP3, TAS2R9, TAS2R7, SNORA2B, RTCA, PRB3, PRB4, WNT11, AGL, S1PR1, RB1CC1, BTBD8, APOBEC1, AMY2B, HEBP1, PRR4, WBP11,
GDF3, SLC35A3, TRMT13, CLEC6A, LAMA1, F3, TSPAN9, LINC00668, ASB8, SLC2A3, SLC71A1, ART4, FERRY3, MGP, RAB6A, RAPGEF3, FLJ31662, DPH5, LRP6, MAP6, PCED1B-AS1, PPHLN1, CCDC77, MIR137, RPL5,
C12orf60, SNORD15B, SNORD15A, RAD51AP1, HDAC7, EXTL2, OPRK1, SNORA66, MANSC1, THAP12, MRPL48, LRRC32, COL11A1, OMP, MIR4698, ERP27, VCAM1, TLCD4-RWDD3, ALG14, CDC14A, DBT, DYRK4, SMCO3, FGF6, COL2A1,
HFM1, ABCA4, ETV6, EVI5, GRIN2B, B3GNT6, SLC44A3, UVRAG, MOGAT2, SENP1, SLC2A14, DNTTIP2, COA4, LOH12CR2, PLEKHB1, RNU6-19P, SNX7, SLC30A7, CNN3, VDR, RWDD3, PAAF1, MIR760, PRICKLE1, MIR2682,
GCLM, PDE6H, TGFBR3, SERPINH1, PLPPR5, SNORD21, KLHL35, ARHGDIB, DIPK1A, CDC7, LOC100129620, PTPRM, RERG, TLCD4, LOC729987, GPR88, SLC48A1, RPS3, TMEM106C, ACER3, LOC729970, CAPN5, ZCRB1, BCL2L14, DLGAP1-AS3,
DLGAP1-AS4, STRAP, GDPD5, RELT, CACNA1C-IT3, LINC00293, TMED5, TSKU, DNAJB13, ARHGAP29, SKP1P2, BARHL2, LOC100131564, PTBP2, ARRB1, ZNF644, LINC00470, GUCY2EP, FNBP1L, KDM5A, DR1, EPS8, BORCS5, NEU3, UCP3,
RPAP3, FGF23, MYO7A, BCAR3, TPBGL, PLPPR4, UCP2, FAM168A, LOC100129046, PTPRO, CCDC18, PPME1, MTF2, MIG7, MIR326, CBX3P2, DPYD-AS1, LOC100287846, SLCO2B1, MIR139, PRKDC, PDE2A, TIGAR, STARD10, MIR4692,
CEBPD, RAD52, ATG16L2, ARHGEF17, WNK1, SLC15A5, LMO3, MCM4, P4HA3, P2RY2, P2RY6, ARAP1, OR2AT4, CACNA1C-AS4, SMCHD1, DERA, METTL4, CCND2, NDC80, PHOX2A, FBXL14, FCHSD2, GDPD4, XRRA1, MYL12B,
MYL12A, RNU6-31P, WNT5B, PGM2L1, LINC00942, TENM4, ADCYAP1, DLGAP1-AS1, INPPL1, MIR3649, SPCS2, TGIF1, ALG8, ADIPOR2, KCTD14, USP35, KCTD21, FAM86C1P, CLPB, DCP1B, THRSP, NDUFC2-KCTD14, FOLR2, FOLR3, CACNA1C,
FOLR1, PAK1, NDUFC2, LINC00940, NARS2, ALG1L9P, DEFB108B, AQP11, RSF1, AAMDC, LRTM2, GAB2, CACNA2D4, KCNE3, LIPT2, CLNS1A, POLD3, LAMTOR1, ANAPC15, MIR3165, RNF121, LOC100129216, IL18BP, NUMA1, LRTOMT,
LOC100133315, KRTAP5-11, KRTAP5-7, KRTAP5-8, KRTAP5-9, NADSYN1, KRTAP5-10, FLJ42102, DHCR7, DPPA3, ZDHHC11, CDKN2C, FAF1, SMAD4, C1orf185, MIR4269, HDAC4, MIR2467, TTC39A, RNF11, ALG6, MIR4422, LEPROT, AK4, ANGPTL3,
RAVER2, ATG4C, MGC16025, LEPR, DNAJC6, FOXD3, LINC00466, MIR4794, CACHD1, PDE4B, ELAC1, MEX3C, ME2, LINC01630, DCC, MRO, MAPK4, SKA1, TMTC2, ACAA2, MIR4320, EPS15, CFAP53, CXXC1, SCARNA17,
MBD1, MYO5B, NFIA, FBXO15, INSL5, DYNLT5, LOXHD1, ZNF516, C18orf32, DOCK7, DIPK1C, MIR3671, MIR4743, MGC34796, MIR3117, MBP, JAK1, SMIM21, MIR101-1, EFCAB7, C18orf63, SMAD7, TM2D1, ROR1, KANK4,
LOC339298, PGM1, ZNF407, SGIP1, CTIF, DLEU2L, ST8SIA5, CNDP1, CNDP2, LOC100131655, TSHZ1, ITGB3BP, SNORD58A, SNORD58C, SNORD58B, RPL17-C18orf32, FLJ44313, UBE2U, PATJ, ZNF236, PTGR3, LIPG, ZNF407-AS1, RPL17, LOC100507634,
L1TD1, TIMM21, CYB5A, MIR1539, LINC00908, USP1, TCF4, MBD2, SNORA37, POLI, MIR4529, RAB27B, C18orf54, CCDC68, STARD6, DYNAP, ALPK2, WLS, CBLN2, SOCS6, MIR3591, OACYLP, GADD45A, C8A, C8B,
DDX12P, MALT1, GNG12-AS1, DNAI4, ZNF532, NEDD4L, CD226, IL23R, MIR1262, PRKAA2, MIR4744, GNG12, C1orf141, LOC100505817, PLPP3, DIRAS3, RPE65, LOC100505776, USP24, IL12RB2, MIER1, SLC35D1, C1orf87, DEPDC1, FYB2,
DYM, SERBP1, LOC642846, RTTN, MIR122, ME3, CCDC81, HIKESHI, EED, JUN, TMX3, FGGY, CCDC102B, DOK6, HSD52, PCSK9, SERPINB8, SERPINB2, FECH, LRRC7, TXNL1, SRSF11, PMAIP1, LINC-ROR, DAB1,
WDR7, PIN1P1, HOOK1, ANKRD13C-DT, SERPINB10, LRRC40, ONECUT2, PZP2P, ANKRD13C, SEC11C, OMA1, CYP2J2, MIR4711, LOC100505474, GPAT4, BOD1L2, GRP, CPLX4, MYSM1, ATP8B1, CCBE1, HMSD, PZP, PPFIA2, RAX,
MC4R, LMAN1, NETO1, GOLGA7, ST8SIA3, NARS1, TACSTD2, GINS4, LOC400655, ZNF705A, ITGAV, ANK1, CDH19, AP3M2, LOC643542, PLAT, DSEL, FAM171B, ZC3H15, CD69, CDH7, CREBZF, PICALM, TMEM126A, EPB41L3,
SERPINB7, RIMKLB, CLEC1B, CDH20, FAM86FP, KLRG1, KLRB1, RPL13AP20, PHC1, LINC00612, SYTL2, LOC400654, M6PR, LOC374443, LOC100505549, GPRC5A, CLECL1, CLEC2A, CLEC2B, CLEC2D, CCDC89, CCDC83, CDKN1B, A2M-AS1, FAM90A1,
CLEC12A, LINC00305, LOC284294, FAM66C, DDX47, MIR4317, ZBTB14, KLRF2, A2M, KLRF1, A2ML1, APOLD1, L3MBTL4, LINC00667, TMEM126B, AKAIN1, AMY2A, AMY1A, IKBKB, TAS2R46, SLC20A2, NKX6-3, SMIM19, DKK4, MIR5011,
TAS2R43, POLB, TAS2R19, ADAMTS20, CREBL2, TAS2R30, TAS2R31, KAT6A, VDAC3, AICDA, SFRP1, PHLPP1, TAS2R20, CLEC4E, GPR19, PLBD1, ARHGAP28, MIR614, RELCH, GXYLT1, ST18, TAS2R42, PRH1-PRR4, FAM181B, GUCY2C,
MFAP5, ZCCHC2, PIGN, RNF152, LOC100129361, PCMTD1, LOC100996669, TNFRSF11A, PLEKHA8P1, TWF1, RNY5, CHRNB3, IRAK4, PUS7L, PXDNL, IDO2, IDO1, BCL2, SERPINB3, SERPINB5, SERPINB4, B4GALNT3, KDSR, SERPINB11, SERPINB13,
SERPINB12, AMIGO2, PCED1B, PCF11, MIR137HG, PRCP, CCDC90B, LOC100049716, ANKRD42, PARP11, NINJ2, DUSP16, PRMT8, VPS4B, ATF7IP, LINC00938, SLC38A2, SCAF11, DBX2, DLG2, ARID2, ANO6, SLC38A1, CHRNA6, RACGAP1P1,
LOC727896, LPIN2, DLGAP1-AS5, MIR4300, PDZRN4, SLC38A4, TCIM, SNORA70E, MIR1244-1, RAB30, EMILIN2, PLEKHA2, RNF170, THAP1, MIR4469, TMEM117, DPYD, ZMAT4, CLXN, TM2D2, MGST1, RERGL, MYOM1, UBE2V2, C2CD3,
HTRA4, HOOK3, NELL2, HGSNAT, ADAM2, POTEA, FNTA, DLGAP1, MIR5579, CAPZA3, ADAM9, PIK3C2G, CNTN1, MIR708, SNORD5, MIR3974, PLCZ1, MUC19, SNTG1, MIR4696, CHRDL2, PPDPFL, RNF169, SLCO1C1, AEBP2,
SNAI2, RNF5P1, TACC1, ADAM32, PDE3A, LOC100506393, LINC03042, LOC100130964, ERC1, PLEKHA5, SLCO1B3, SLCO1B1, FGD4, SLCO1B7, ADAM18, IAPP, FGFR1, H3-5, GOLT1B, RECQL, RNU6-78P, RESF1, PYROXD1, SLCO1A2, NSD3,
LETM2, GYS2, ETFBKMT, DENND5B-AS1, PKP2, AMN1, LDHB, DNM1L, SYT10, INTS4, TSPAN11, DDX11-AS1, DENND5B, BICD1, YARS2, DDX11, FLJ13224, OVOS2P, LINC00941, SINHCAF, KCNJ8, TMTC1, SNORA75, ERGIC2, IPO8,
OVCH1, FAR2, CAPRIN2, OVCH1-AS1, ST8SIA1, ABCC9, CMAS, KLHL42, MANSC4, CCDC91, MRPS35, REP15, ETNK1, PTHLH, PPFIBP1, C2CD5, SMCO2, FGFR1OP2, TM7SF3, BMAL2, C12orf71, MED21, STK38L, INTS13, BHLHE41,
MIR920, RASSF8, RASSF8-AS1, MIR4302, SSPN, ITPR2, LINC00477, SOX5, BCAT1, LINC02909, IRAG2, ETFRF1, DNAI7, KRAS, SHANK2, SNORD112

Low copy number (21):
RHD, EMBP1, MIR548AR, MIR548AQ, ESPNP, FAM86DP, DEFB4A, FAM90A7, FAM90A10, SPAG11A, DEFB107B, DEFB107A, DEFB105A, ZNF705B, LINGO2, DEFB104B, DEFB4B, DEFB106A, SPAG11B, DEFB103A, FFAR3

Set: DMS-53
